protein/peptide distribution: abnormal (sodium chloride)
Saccharomyces cerevisiae S288C, Saccharomyces Genome Database phenotype annotations

Parent terms: is a protein/peptide distribution: abnormal

Genes whose perturbation gives this phenotype (6):
- PEA2 (Pea2p): null, classical genetics, alpha-factor block release, relocalization of Ssk2p to sites of polarized growth such as the bud tip and bud neck after osmotic  PMID:12857882
- SHS1 (septin SHS1): null, classical genetics, alpha-factor block release, relocalization of Ssk2p to the bud neck is defective (4% vs 77% in wt) after osmotic stress, while r PMID:12857882
- PTP2 (tyrosine protein phosphatase PTP2): null, classical genetics, reduction in hyperosmotic stress-induced nuclear sequestration of Hog1p PMID:10817757
- PTP3 (tyrosine protein phosphatase PTP3): null, classical genetics, elevation in hyperosmotic stress-induced nuclear retention of Hog1p PMID:10817757
- SPA2 (Spa2p): null, classical genetics, alpha-factor block release, relocalization of Ssk2p to sites of polarized growth such as the bud tip and bud neck after osmotic  PMID:12857882
- CDC14 (phosphoprotein phosphatase CDC14): conditional, classical genetics, elevated temperature (35°C), Hog1p fails to localize to the nucleus under salt stress PMID:25411400
